# WP1290 Apoptosis

Organism: Rattus norvegicus
Source: miEAA, miRWalk Pathways mature

microRNAs (20):
rno-let-7a-5p, rno-miR-1-3p, rno-miR-133a-3p, rno-miR-133b-3p, rno-miR-15b-5p, rno-miR-16-5p, rno-miR-18a-5p, rno-miR-206-3p, rno-miR-21-5p, rno-miR-221-3p, rno-miR-222-3p, rno-miR-29a-3p, rno-miR-29c-3p, rno-miR-30a-5p, rno-miR-30b-5p, rno-miR-30c-5p, rno-miR-30d-5p, rno-miR-30e-5p, rno-miR-320-3p, rno-miR-378a-3p
